Organism: Homo sapiens
Source: Enrichr library Azimuth Cell Types 2021
Set type: marker genes of a cell type
Resource: https://azimuth.hubmapconsortium.org/

Genes (10):
- C7 (complement C7)
- COL1A2 (collagen type I alpha 2 chain)
- COL6A2 (collagen type VI alpha 2 chain)
- COLEC12 (collectin subfamily member 12)
- FMO2 (flavin containing dimethylaniline monoxygenase 2)
- ITIH5 (inter-alpha-trypsin inhibitor heavy chain 5)
- MFAP4 (microfibril associated protein 4)
- PDGFRA (platelet derived growth factor receptor alpha)
- SRPX2 (sushi repeat containing protein X-linked 2)
- TBX18 (T-box transcription factor 18)

Gene set: PDGFRA+ COLEC12+ Layer 1-5 Vascular Lepotomeningeal Cell CL2000043
